Organism: Homo sapiens
Source: DSigDB
Evidence: approved drug, ChEMBL activity

Targets (1):
- KCNH2 (potassium voltage-gated channel subfamily H member 2): Potency 10000.0 nM

Compound: Loxapine succinate
